Organism: Saccharomyces cerevisiae S288C
Source: Saccharomyces Genome Database phenotype annotations

Genes whose perturbation gives this phenotype (1):
- FLR1 (Flr1p): null, classical genetics PMID:30350975

Phenotype: resistance to chemicals: decreased (3-(4-methyl-1,2,3-thiadiazolyl)-6-trichloromethyl[1,2,4]triazolo[3,4-b][1,3,4]thiadizole)
Parent terms: is a resistance to chemicals: decreased
